Compound: PD119768
Species: Homo sapiens
Database: Probes & Drugs

Targets (19):
- 1272966: biochemical pActivity 4.91
- CA: biochemical pActivity 7.06; cellular pActivity 7.06
- CA1 (carbonic anhydrase 1): biochemical pActivity 5.01
- CA12 (carbonic anhydrase 12): biochemical pActivity 8.51
- CA13 (carbonic anhydrase 13): biochemical pActivity 7.25
- CA14 (carbonic anhydrase 14): biochemical pActivity 7.68
- CA15: biochemical pActivity 7.21
- CA2 (carbonic anhydrase 2): biochemical pActivity 6.96
- CA4 (carbonic anhydrase 4): biochemical pActivity 6.42
- CA5A (carbonic anhydrase 5A): biochemical pActivity 5.13
- CA5B (carbonic anhydrase 5B): biochemical pActivity 5.37
- CA6 (carbonic anhydrase 6): biochemical pActivity 5.96
- CA7 (carbonic anhydrase 7): biochemical pActivity 6.92
- CA9 (carbonic anhydrase 9): biochemical pActivity 6.58
- CAN2: biochemical pActivity 6.22
- CYNT: biochemical pActivity 6.41
- MTCA1: biochemical pActivity 5.12
- MTCA2: biochemical pActivity 4.56
- NCE103: biochemical pActivity 7.01
